Organism: Homo sapiens
Source: DISEASES (Jensen lab), knowledge channel; confidence from 1 to 5

Genes annotated directly: confidence 5, MedlinePlus (5):
- CACNB4 (calcium voltage-gated channel auxiliary subunit beta 4)
- CLCN2 (chloride voltage-gated channel 2)
- EFHC1 (EF-hand domain containing 1)
- GABRA1 (gamma-aminobutyric acid type A receptor subunit alpha1)
- GABRD (gamma-aminobutyric acid type A receptor subunit delta)

Term: adolescence-adult electroclinical syndrome
An electroclinical syndrome with onset in adolescence and adulthood.
Identifier: DOID:0050705
Parent terms: is a absence epilepsy
Child terms with annotated genes: juvenile myoclonic epilepsy (5)
